Phenotype: Osteoarthritis of the distal interphalangeal joint
Species: Homo sapiens
Database: Human Phenotype Ontology gene annotations
Identifier: HP:0006233
Parent terms: is a Osteoarthritis of the small joints of the hand

Genes with this phenotype in their diseases (2):
- ASPN (asporin): osteoarthritis susceptibility 3 (OMIM:607850)
- TRAPPC2 (trafficking protein particle complex subunit 2): Spondyloepiphyseal dysplasia tarda (ORPHA:93284, occasional)
